hsa-miR-4465
Homo sapiens, ENCORI (starBase), predicted sites supported by Argonaute CLIP-seq

Targets (731):
PRKCB, MICAL3, NTN4, NCR3LG1, ETF1, NPTXR, DDX3Y, LSM12, SERP1, MKNK2, TFAP2A, ZNF217, THAP5, CPEB3, KPNA2, MTMR1, DCAF10, TET1, ADRB2, HIPK1, GRB10, CTH, CEBPG, ZNF710, ARID2,
DHX36, NRAS, FNIP1, ZNF462, TRAPPC2, TNRC6B, ICMT, SLC2A14, MAP1B, MREG, LIMS1, CARM1, UBXN7, RNF6, ALS2, TOP1, DPY19L1, PSMD7, PPP4R1, PI4K2B, NTAQ1, MSMO1, CYB5B, HECTD2, BID,
HSPA4L, EIF2S1, ITGA5, DNAL1, BMAL2, PDS5B, C2CD2L, CAAP1, ALDH5A1, STK4, RC3H2, OSGIN2, HNRNPUL1, RNF213, ZBTB16, SLC35G1, RO60, E2F7, DRAM1, ZNF124, RSPRY1, CDK8, MYD88, TANK, PHF21A,
PELI2, MTHFR, RFK, CAMSAP2, OTUD4, STX11, RMDN3, RAB18, LMAN1, BMPR2, PIM3, FKTN, STK39, YTHDC2, FANCF, FITM2, ITPRID2, PHTF2, REEP4, CREBBP, ACADM, THRAP3, ARPP21, CRAMP1, RCOR1,
ELL2, ZNF664, CHAF1A, BRWD1, CAPRIN1, ACVR2B, SYNCRIP, MACF1, TMEM263, DERL2, NNT, DCBLD2, PIK3AP1, ZDHHC6, MAP2, DHFR, ITGA6, AL358113.1, PJA2, WNK1, ARHGAP17, PON2, MFHAS1, NEK6, CAMSAP1,
ITPRIP, HUWE1, CREBRF, TMEM106B, MYPOP, SLC7A5, AC106886.5, ICE1, SFXN1, PRTG, ZBTB11, VANGL2, GSR, MNX1, TMEM87B, ZCCHC24, TMPPE, ACSL3, PPP3R1, PGRMC2, SERBP1, KLF11, PMAIP1, SLC22A23, PDIK1L,
AC005520.1, ADM, HAS2, TUB, URM1, MTARC1, P2RY1, MGAT4A, ERLIN1, TXLNG, ATPAF1, TARDBP, KLF10, ESR1, WEE1, LRATD1, NEXMIF, DNAAF9, ZFHX3, ADAM17, KLF4, PHF20L1, GMFB, BCAT1, SH3PXD2A,
NAP1L5, UBE2H, STYX, NAPB, FBXW2, MIER3, PDHX, TNPO1, ARL5B, AC118553.2, PLPP6, LARP4, CEP85L, ZNHIT6, PPP1R15B, DCBLD1, KCNJ2, SEMA6D, ANKIB1, ADAM19, EFCAB14, GRHL3, ARK2N, POLR3G, CDKN1C,
PEX13, BLOC1S2, BCL7B, WNT5A, GAPVD1, EDRF1, GABRB3, PIGU, MEX3B, DDIT4, SLC45A4, LNX2, CSRNP2, GTF2A1, FAM199X, HECTD3, BNIP3L, POLE3, SLC30A7, ZSWIM6, PTBP3, ATL3, RBM24, MACIR, NAA15,
GSK3B, LIN28B, ITGB8, CHD2, ZNF106, GGA3, TBCC, NUP210, ZNF724, GREB1, PNRC2, BCL11A, EPB41L3, MTTP, NUS1, TRIM71, RTF1, METAP1, TAF5, TJP2, SH3D19, PRKAG2, CCNL2, CD164, RRAGC,
SLC12A2, SSX2IP, KLHL2, GBP3, AKAP6, ACBD5, TASOR, NID1, SPTBN1, SLTM, B4GALT1, MAP3K9, SF3A1, GAN, RAB3IP, PDCD10, TIMCC, TSLIG3B, CHD1, SFT2D3, AGPAT3, AL096711.2, PIK3C2A, BEND7, CEMIP2,
UBE2G1, STX3, MAT2A, CDK5R1, FAM120A, ZYG11B, ARL6IP6, CHAC1, GNL2, GMDS, TRAF3, KIAA0408, RNF138, COL12A1, CDH2, ADAT1, ARPC3, TET2, BHLHE40, SLC38A2, PHF10, RAB31, EPC1, KAZN, IARS1,
HMG20A, DLG5, LNPEP, HP1BP3, RASSF3, ZNF44, CACNB4, MTDH, FHIP1A, ZFC3H1, GRK2, BOD1, PCDH18, ZNF704, GPALPP1, RUFY3, LARP1, ZBTB38, SOX5, CLIC5, PTEN, HOXA9, TMEM184B, ATP9A, NXPE3,
LEPROTL1, DENND1B, LMTK2, USP10, TAB2, TNRC6C, RB1, NHSL1, CDV3, CELF2, KLHL15, DDX3X, PAPOLA, EPHA2, CDC6, HMGA2, CELSR1, THRB, ETNK1, PATL1, BTG1, PEDS1, RBM26, KCMF1, USP37,
BICRAL, ABCE1, FBXL19, WDFY3, GPX8, SALL1, PHAF1, COL1A2, CDR2L, EDEM3, UBE4B, ZDHHC20, CD200, FOXJ3, CANX, GDA, CLASP2, TMEM86A, UBE2D1, EPAS1, SH3RF1, ANKRD11, RCN2, ASCC3, RLF,
UBR3, TICAM2, IGF1, REST, RAB5IF, LIFR, C2CD5, LASP1, RND3, PAWR, OSBPL11, SUZ12, SRGAP1, VGLL4, CDK12, USP48, MYO9A, PTP4A1, ZNF618, ABL2, SRCAP, ZNF708, MTPN, PPFIBP1, EPC2,
TNRC6A, METAP2, DNAJA2, RBM47, RIDA, ACER3, MTX2, PTPN3, SLC4A7, NUP153, MED17, CASTOR2, SLC16A6, CCNE1, EPS15, SIM1, BMP2K, CAPZA1, CLDND1, REEP3, PLAG1, KCNK1, GRIN2A, TBL1XR1, SCYL2,
DTD2, NUAK2, PATZ1, ITPR1, RASEF, TP53INP1, CXADR, EP400, TMCC1, TSC22D1, ZNF410, FEM1B, PIM1, FOSL2, TCF12, KPNA3, C1S, CKS2, KBTBD8, ZNF730, PRKCD, TOMM20, C5orf22, CPED1, GNPNAT1,
UBE2K, KMT2C, ANKRD49, PFN2, YWHAE, VCPIP1, NLK, CCSER2, VDAC1, NACC2, SHTN1, ERCC6, GOLGA3, UBE2QL1, TLK2, LSM11, PAK1, MEGF9, TBC1D13, FHL2, PIAS1, KCNE4, MCL1, MMP16, TMTC3,
ARID5B, CLNS1A, EHD1, ZFX, KCNQ4, ZDHHC7, RGS2, BTBD7, GCC2, BARD1, SRP19, ATAD2B, HTR2A, RTN1, SLC71A1, KPNA6, POSTN, ZBTB18, HGF, KLHL42, ZNF273, AP001273.2, ULK1, EIF5, LMBRD2,
YIPF4, KIAA2013, PPP4R3A, MEX3C, ULK2, UBR4, ARF1, CCDC28A, H3-3B, MAP3K20, CASZ1, RCN1, LANCL1, RALGDS, ATM, OTUD1, THRA, CCDC6, DGKH, SULF1, DDX17, CDK13, HOMER1, ATP11C, TMEM268,
RAB10, COPS2, MRAS, CREBZF, TGIF2-RAB5IF, LAP3, UBE2W, MTR, RHOU, ANKS1A, ZIC5, MDN1, RANBP9, TRIM33, ABI2, GALNT10, FBXO11, THUMPD2, SBNO1, MED13, EIF4G2, PAN3, HIPK2, TAF13, SP3,
SLC2A3, EIF4E, NCEH1, CHIC1, ZNF652, EP300, ZNF12, CDK2AP1, RBM12B, FIGN, LRCH1, RELCH, SLC38A1, DDX20, ZBTB10, COX5A, IPPK, EPM2AIP1, KDM6A, ZNF207, NUP58, ZFP36L2, TUBGCP4, HOXA5, HMGA1,
PWWP2A, CPEB4, NSD3, SEPTIN10, TSC1, DCAF7, PPP6C, CHSY1, CDC37L1, GTPBP8, PHF23, ATE1, LTBP1, SLC6A15, ZNF451, TMEM248, ZNF430, ARFGEF1, MED13L, GTF3C2, SMAD4, USP3, PALLD, ADGRL1, MAN2A1,
CEP350, POM121, EXOSC6, TSPYL4, ADAM9, ABHD2, LOXL2, ADAM12, MIB1, SENP5, ZBTB20, NAB1, ITFG1, APP, DEPDC1B, NEMP1, SELENOF, NSD2, HECTD4, SAMD8, CYRIB, RESF1, UBE2V2, PLOD2, ERO1B,
FBXO28, PIK3R3, PRLR, SLC36A4, VGLL3, SGCB, SNN, ELAVL2, FRAT2, CORO1C, TAOK1, CPEB2, PRR5L, CACNA2D1, DOCK9, CCNJL, TAB3, RALYL, ARPP19, ZC3H12C, SLC7A11, RAP1A, MMP14, NIPA1, PTPN13,
IPO7, NABP1, SKP2, TENT5C, HELZ, ZKSCAN1, XPO4, SRSF11, PNRC1, JAG1, PURA, RHOQ, UBN2, SHH, BAG4, AL031708.1, PHACTR2, TET3, ARID3A, TRIM14, GMEB1, SLC2A13, PPP2R5A, PHC3, ZEB2,
CELF1, MINPP1, AL135905.2, BNIP2, RAB21, PDE7A, RNMT, CCND2, HEATR5A, ATP1A2, TNKS2, UBTD2, PPP1R3D, MESD, DCTN4, DST, LCOR, SOCS5, CDK6, TMED7-TICAM2, JARID2, KPNB1, VMA21, TTN, SPOCK2,
SMAD1, TCF4, RAB11FIP1, OSBPL2, TRIM65, HSPA8, PHF6, TNKS, CARMIL1, ADAM10, NUCKS1, AGPAT5, CHORDC1, B3GNT5, POU2F1, ZNF516, SLC19A2, EAF1, ZDHHC18, SRPK1, SACS, CNOT12, GREB1L, ANKRD52, ADCY6,
HSPA13, CTDSP2, ANKRD17, TMEM178B, MAB21L1, TOB1
